Organism: Drosophila melanogaster
Source: FlyBase phenotype annotations (phenotypic class, or the anatomical structure affected)

Genes whose perturbation gives this phenotype (5):
- if (inflated): if<B4> PMID:8026331
- insc (inscuteable): insc<3> PMID:9347916
- mys (myospheroid): mys<11> PMID:8026331
- numb (numb): numb<1> PMID:9428422
- Tig (Tiggrin): Tig<x> PMID:9521906

Phenotype: abdominal 7 segment border muscle cell
Any muscle cell (FBbt:00005074) that is part of some abdominal 7 segment border muscle (FBbt:00058743).
Identifier: FBbt:00000941
Synonyms: A7 SBM cell
Parent terms: is a A1-7 segment border muscle cell; is a abdominal 7 lateral transverse muscle cell; part of abdominal 7 segment border muscle
